# DDX5 (DEAD-box helicase 5) (part 1 of 2)

Organism: Homo sapiens
Source: TFLink, small- and large-scale evidence

Targets (4941):
UBXN1, INTS4, DOK6, RNF168, EPHB4, DAB2, PPP4R3A, BOLA1, SOD1, LDLRAD3, C6orf47, MTERF4, LCN6, CLTA, DOCK1, DYDC2, ZNF138, GNG7, FKBP9, SCARF2, IP6K2, LRRC1, KLLN, AUP1, ZFP90,
POPDC3, EPM2A, ZNF266, CTU2, WWTR1, GLIS1, FAM228A, TNRC6A, RAD1, ADGRA2, PTPRU, EIF4G2, NSMCE2, ZNF808, FDPS, TTC39A, GCDH, SETD6, CDK5RAP1, GGH, DNAL1, CCDC124, PSMG4, IPPK, DNAAF3,
HDIP1, PCOLCE2, CLMB, HPS6, FHIP2A, MED18, FBXO7, ADCK5, FANCG, DRC4, TULP3, SULT6B1, MEIS2, PWWP3A, TMEM216, TPR, SACK1D, EIF5B, ZSCAN32, FOXN3, CBR1, ZNF592, ZCCHC8, NUP43, CHTF18,
RNF217, SAE1, MKS1, PSMD12, MVB12A, SPACA9, ISM1, NIN, MAPK3, SLC9A1, ATP13A2, DDN, TNPO1, AXIN1, RNF157, GJC3, PCYT2, RAMP3, PPP1R13B, SLX4, SIX5, ZSWIM4, GLDC, EXTL2, TSG101,
TMC4, SFN, WASF2, INTS1, SMURF2, FAM120C, KCTD15, DNAJC16, SLTM, PA2G4, DLST, EIF4G1, BRAT1, VPS51, HELZ, TMEM121, CTXN1, ADCY9, PAQR7, THAP3, ARV1, CHMP1B, TWF1, PRSS27, MAP3K15,
SLC38A12, ZNF804A, MTHFD1L, KMT2A, SLC35G1, ARHGAP45, SCRT1, INPP5K, NYAP1, RASSF8, PAXBP1, SOX18, F12, SCAF4, ESYT1, AGPAT5, DMAC2L, GALNT8, TULP2, SHISAL2A, PATZ1, UBASH3B, TFAP2A, USP12, TACC1,
XPO5, BABAM1, IRAK2, LHX2, KCNH2, RNF19A, PGAM2, SRRM3, MIB2, MAPK12, HACE1, RPS15, AGPAT3, SCYGR7, SPEF1, SSX5, C18orf32, METTL22, KCMF1, TNFRSF25, MED22, CENPV, ZNF425, KCNJ11, SHPK,
DNM1L, PEX5L, PPFIA1, TM6SF1, MTHFS, MED23, TNPO2, TBC1D5, HP1BP3, NUDT4, PLCG1, H2AC20, AMDHD2, SBF2, MISP3, COLGALT1, SPOUT1, RPS4X, NFIB, INSIG1, RILP, LSM8, VPS18, TDRD10, SPHK1,
BRSK1, PLEKHA7, GPN3, BANP, TOP1, SETD4, SLC30A7, CEP83, PIGZ, VDAC2, NTN3, RP9, SEC22C, IARS2, FAHD1, GRIN2A, PPP3CA, LRRC23, SLC35G6, B3GAT3, STX2, PIGQ, TOR2A, HS3ST3B1, TRIM56,
UROD, NCMAP, GTF2H1, FASTKD4, ANAPC1, ATG4B, PLEKHM3, TP53BP2, CDC42EP4, SLC45A4, CDH9, USP45, PNRC2, R3HDML, PGK1, SEC63, THUMPD2, RASSF3, KCND3, DGKZ, ECHS1, TGFBR3L, GPR137, LRRC8E, ELOB,
ZFTRAF1, DHFR2, ZNF441, POLE3, PACS1, RGMA, SUGCT, HS3ST3A1, MAPK8IP3, ARSA, LAMC2, GTF2B, NABP1, NUTM1, CACYBP, UBE2QL1, AMHR2, ZNF706, IGFBP3, DENND1C, SRSF12, PHB1, MEIOSIN, PRSS23, METTL13,
LRFN4, ENOPH1, TRGV8, BOP1, TSPAN10, ERMP1, BEST4, LRBA, NSUN4, TOR1B, PGBD2, CTNS, C14orf119, HEG1, KIF23, MADCAM1, GUCY1A2, CCDC127, ST3GAL2, FAM168B, ACYP2, CYP26B1, ELK4, QTMAN, APTX,
HIPK2, PIGP, KCTD11, RUFY2, VPS52, CLIP2, IDH1, ZBTB37, IL6R, PRKCA, IGSF9B, TSPAN18, CARD10, IL34, PHACTR2, CDC42EP1, TXNDC16, MT1E, SRCAP, KIN, SRGAP3, MMP17, KIF27, PLOD1, COG2,
GYG1, RTBDN, UTS2B, ZNF782, NTSR1, ZBTB39, PIGS, IRX1, FAM78B, SPSB3, GRWD1, AARS2, RFLNB, TCEA2, DHFR, DNASE1, ORAI1, RC3H2, NRF1, USP48, NMD3, G6PD, RMND5B, C1orf115, TUBA1C,
UBA2, LRRC37A3, AMFR, ZNF440, TERT, EPHB2, LSS, KIAA1549, ACTR10, NFIX, NLRX1, MTCH2, CRLF1, SYN3, MYO9B, DDIT3, ACP3, PRKAG1, DONSON, PFKM, EVA1C, CKB, ATXN2L, ARMC7, ZNF316,
CTSV, FOXL2NB, GLMN, DBF4, CADM1, PAIP2B, CARM1, EP400, SSC4D, RGS3, TEAD4, DNAJC10, PARP10, ZDHHC14, CCDC68, ZNF148, HPDL, YTHDF1, PPL, CD276, EBF4, C8orf82, FARP1, OGFR, MGLL,
B4GALT7, SH3TC1, RAB26, DYNLT2B, ARF3, MACO1, LRWD1, TLCD4-RWDD3, ARL2, SLC15A1, CALCRL, H1-2, MAP2K3, MVK, PRR5-ARHGAP8, ENTR1, CHST10, ATP5F1B, IQCC, FUT4, SEH1L, P4HA1, DOCK5, ZNF555, ATAD2B,
DHX30, MYO5B, H1-4, ZBED8, WASF3, CENPH, PXK, ADAMTSL4, CDC42SE1, ASS1, ZNF23, CHRM2, SRSF4, VTI1A, ST6GALNAC6, CYS1, CCDC88C, NDST2, SDF4, SPATA2L, TUBA8, MFSD8, COX20, EMID1, AHCY,
FGD4, ATP6AP1, IPO7, ZSWIM1, ZC3H6, SGSM3, TMEM117, POM121C, KDM4B, PPIC, TBC1D22A, STMN3, ATOSA, NAP1L1, ANKRD11, LYPLA1, GADD45A, BICD2, PLAAT3, ZC3H11A, POGLUT1, MCFD2, CARINH, PTPDC1, FNDC4,
CCAR2, MGAT4B, H2AC12, FAM120A2P, CYB561D1, ARHGEF12, CDC14B, VRK3, MTRES1, NOXO1, PRDX5, SCRT2, RAB25, FNIP2, PPIA, ABHD11, RAPGEF3, POLR1D, HIPK4, PNMA8B, LRCH3, TERF2IP, ENDOG, WDR90, IPO11,
COLQ, PDZD2, UBE3C, BECN2, KMT5A, FOXP4, MAU2, DIS3, GABARAPL1, RANBP3, APPL2, ACTB, MTERF3, PORCN, TRADD, CARS2, BTAF1, SPAG5, ZNF784, GIGYF1, PURA, TJP1, YWHAQ, CDC23, CMTM4,
PLPP3, DYNC2I2, SHARPIN, GNG5, KLHL22, RHBDD2, FCN3, CAPN5, MTSS1, LONP2, INIP, PLEKHA2, GRK5, URGCP-MRPS24, CNNM4, DTWD1, RPUSD1, NFKBID, NAA16, GALNT18, NECTIN3, WHR1, GTF3C2, EEF1A2, MTA2,
RPL7A, PCID2, TMEM41A, BNIP2, ZWILCH, ATP6V0A2, ZBTB45, ZDHHC17, MAPK6, CENPX, PLD2, ARL4C, RELN, PCBP3, PLXNC1, FOXO3, CAPZB, COLEC12, SIPA1L1, SLC7A5, SLC25A40, CALM3, CDYL2, PANO1, TMBIM1,
EHD2, RPS26, TEDDM1, POLD2, SHE, ZNF423, PTGES3, DBR1, STX18, YWHAH, NXF1, SCN1B, HEATR5A, MRGBP, ZCCHC24, DNASE2, GMIP, ZMYM6, COL5A1, BCL2, NINJ1, ZNF500, USP53, UNC13A, ING4,
ARNT, CEP76, TRIM14, IQCE, CFL1, GRIK4, UBE2D1, FLVCR1, IFT122, CMTR2, GDPGP1, REV1, GINS3, GHITM, ANKRD35, INPPL1, USP10, PDHX, HINT2, ANKH, NPB, CYREN, HBQ1, AGTPBP1, RPS13,
CRYBG2, CRIPAK, SMIM41, INTS8, MLEC, TSHZ3, TFF3, HSPA1L, COMMD3, NPC1, PPIH, OPA1, NDUFS6, TTL, MCAM, DAZAP1, OPRL1, MROH8, TBL3, PCSK6, PWWP2B, GK5, BLM, PRICKLE4, ARHGEF11,
BTBD6, ZNF586, PDGFRL, ACRBP, H4C1, ZZZ3, RAB27B, DOLK, RPAP2, COL26A1, UQCC5, BRPF3, PILRB, C11orf24, UGCG, STRADB, MAST3, WAPL, AFF1, TTPAL, SEC11A, QSOX2, ZNF790, RPN2, SLC22A17,
NUP188, PKIG, SPRYD3, ZNF324, B4GAT1, ANKFY1, LBR, HM13, DNAH14, TKT, TTC4, EYA3, UBE3A, COL7A1, SOX12, ALYREF, CHERP, FAM227B, CHST1, ABCD3, GAREM2, CDK16, PIGC, NMB, CASP10,
SFRP5, RALGDS, PALM2AKAP2, GRB10, ZBTB7A, INSL5, IER2, S100A6, UBL7, SLC5A3, CSKMT, RPAP3, CFAP20, IL22RA1, KMT2E, GCKR, ITM2A, STXBP5, ZNF276, BMPR1A, ASPHD2, KPNB1, ZNF385B, WDPCP, MPST,
RNF166, ODC1, GCN1, RIMKLA, MICALL2, HMGN1, ALDH9A1, MS4A18, WDR43, IMMP2L, PPIF, ARL2-SNX15, NFE2L3, SERPINA3, C1QL1, C3orf52, WDR26, ZNF432, USP31, NOP53, P4HB, SSH1, TRAF5, MTCL2, ETV7,
GMNN, FZD10, RPL32, SOD2, AUTS2, IKBKE, PMPCB, TBXAS1, TIMM17A, TSPAN2, C9orf40, EGLN2, EIF3K, KRT86, ARHGDIA, PARD6B, CARNMT1, CAPZA1, RYK, GLTP, UXS1, FASTKD5, STOX1, ZFYVE27, TMEM9,
ATP8B2, TIGD3, SLC25A22, KSR2, LONRF3, PROK2, C11orf96, HS6ST3, LRP5L, SSU72, TMEM88, HMCES, PTPRT, SLFN13, DIP2C, ATP5MF-PTCD1, CYB5R5, DNAJC5B, KLHL23, FSTL3, HS6ST1, ZNF750, ANKRD13D, CHRNA10, KDM7A,
ELAC1, PSRC1, PON3, VPS9D1, GLUD1, ATP5MJ, SNRPA1, CDS2, CLDN4, PRKACA, ASTL, ADAMTS16, RNASEH1, EPC1, RPL7, CCDC66, SCN5A, CDK4, SVIL, TRIM27, PCGF6, YARS2, ADRM1, GALNT17, SAAL1,
CHRD, ME1, FADS3, TAGLN2, LACTB2, OBSL1, AXL, DDIT4, PTAFR, FOSL1, NXPH4, CCDC171, CCT5, TMPRSS9, TNFSF8, IK, GTF2I, FAM131C, THEMIS2, ZNF714, LRRC59, ARHGEF1, TPM2, PTF1A, RFNG,
SYT7, ATIC, ALG1, ZFP36L1, ARHGEF7, PHLDA1, HLX, RIC1, ZC3H7A, ANP32E, PDSS1, TRAM2, LRRC8D, PKN2, AKR7A2, LRRC75A, ARPC2, GPHN, BCO1, CMTR1, USP4, LRR1, BCAR3, SORCS2, SKIC8,
GANAB, FADS1, LARP4, BTRC, SELENON, SH3GL1, OSBPL3, EFNB2, POLR2H, CBARP, PKDCC, GMFG, NCK2, APOD, ANKRD37, AIMP1, POLR2C, RPUSD2, E2F3, SKA3, LDAF1, SMYD5, FOXRED1, H2BC17, C1orf122,
AGO4, NDUFV2, LACC1, SCAF8, SLC2A4RG, PTPMT1, ZNF408, DHPS, QSOX1, WWC3, RPA2, PER3, DNAJA1, EIF2AK1, BRICD5, APPBP2, LMO4, OLFML2A, SOS2, VAPA, NDUFAB1, SH2D7, MKNK1, MAP3K21, MLLT11,
NARS2, DIDO1, FAM76B, IGHMBP2, DIABLO, SH2D3A, ZFR2, SLC35H1, L2HGDH, PRDM11, PDCL3, UCHL3, ZNF277, WDR81, PAQR9, KLRG2, C19orf38, TRAPPC12, ARMH3, PGBD1, GRIP1, DPH1, BBC3, RAD52, TMEM134,
CTNNB1, CST11, MORF4L2, CD300H, PGAM5, KLF11, RRAS, SCLY, CASKIN1, INTS5, PDCD6, FAM186B, EEF1A1, STK10, MRM3, HMG20A, GDE1, RPS6KA4, SPEN, PHGDH, HEXA, TIMM13, ITGA6, MRPL11, CPVL,
EEF1AKMT4-ECE2, EPCAM, TMPRSS2, TRIM52, ACACA, GPATCH4, RTN2, MFSD12, CSTB, CCPG1, TUSC2, CKLF, RHBDF2, TSPYL2, MGARP, MYL7, VPS72, BCL2L14, ELMOD3, RPS18, KANK3, CLUH, CRCP, TBX2, HDAC7,
ADCYAP1R1, CACNA1B, RAVER2, GCLM, PRKCZ, ZSWIM3, ANAPC11, SNAPC5, SAV1, TDRKH, SMIM7, CTSS, PXT1, NFYC, TSLIG3A, B9D2, DLX4, IL17RC, NUCB2, ABCC4, HOOK2, MRPL16, RNF11, PM20D2, PPP2R2A,
LGR4, RPS6KC1, ANKMY1, SECISBP2L, MYBL2, EFNA2, IRF6, JPT1, PAQR3, CDK12, SOX13, TRIM33, DYNLRB1, SPR, CAPN15, CPSF4, BRPF1, CACNA2D3, EIF4E3, TSEN15, PPM1B, BTBD19, WWC1, PMP22, ZNF562,
WFIKKN1, GALE, DAP3, GLT1D1, PINK1, RNFT1, BARHL2, TATDN3, FAM220A, COL20A1, ANXA6, RPS16, ZMIZ2, WASHC4, SCAF11, CERS4, PMFBP1, RRP1B, RNF149, AMN1, THOC5, CIB2, NSMCE3, CYB5D1, ZNFX1,
ECE2, SLC25A13, NET1, GTF3C5, LDB1, RBFOX2, SNU13, CAGE1, HECTD3, MEPCE, ABCC3, NANOGNB, HDGF, TXNDC11, NDRG3, TEAD1, OR2B11, CAPRIN1, CHMP4A, DYRK4, KEAP1, MTOR, EPDR1, RIMKLB, BKGD,
CRTAP, HEMK2, DAPK3, ZNF420, ARID1A, CES3, FGD3, CSNK1G2, COG1, GAD1, CDKN2A, UBE2V2, FBXL15, TEX56P, ANKRD29, SLIT1, BRAP, GNAS, HEATR3, RO60, SESN2, ERCC6, ART5, MTF2, GARIN5A,
CNPY1, AZIN1, INO80D, CERCAM, MNAT1, KNOP1, PTGER1, WTAP, SPART, PRRG2, DYNLL1, PEX3, RELA, NFKB1, IZUMO1, TRAF4, YAP1, SLC8B1, H3C1, CLTB, URB2, INAVA, ZNF236, LPCAT4, NDUFAF1,
HES1, NOC2L, MMAB, JAK1, COL8A2, GTF2F1, SMYD3, BUD23, VEZF1, ZP3, CUX1, DUS1L, TMEM61, EPS8L2, GGCX, DCAF1, KIAA1614, DDX51, ECEL1, DDX25, MYO1F, HR, GAS1, SNX30, ROCK2,
PKD1L1, DNASE1L2, MYBL1, PYGO2, TNS2, PBX1, GPR162, ACAT1, RBM4B, FKBP2, C14orf39, ZNF689, PKP4, ZNF397, ABHD16A, UST, RAB6A, TFDP1, PNRC1, PGAP6, CCDC51, MAN2A2, MIXL1, ACTR8, ALX3,
SGF29, KCNH7, YME1L1, NELFA, ERICH3, GAS6, EHBP1L1, LRRC10, TMEM41B, NUP50, RPL37A, THOC6, JUND, DENND3, HIPK3, SAR1B, KCND2, PDIA4, C12orf57, SLC66A3, LRRC24, KBTBD4, COP1, SMURF1, MMACHC,
GTF3C3, ZNF280D, HNRNPM, PGP, SENP1, CCDC47, CCNK, UCP2, S100A13, UCK1, CLPTM1L, RAD21, ARPC5, UBE2S, TEX2, COL9A3, OTULINL, PRMT3, SLC9A2, ACSM4, JMJD1C, KLHL15, NDUFA7, SYCE2, MRS2,
ABCA2, MST1, MISO1, YTHDC1, FN3K, SNTB2, NIPSNAP3B, BLTP2, POGZ, GOT2, DOT1L, SLF2, FA2H, SCX, REXO4, CIMIP2C, CCDC187, TNFRSF17, FCMR, CTR9, HGSNAT, SNAPIN, LRP3, SDCBP, RCN2,
SPG7, FLCN, RAPGEF1, AIFM1, PUF60, TMEM158, CCND1, ZNF622, ARPC5L, MTFMT, NUMA1, CD68, COMMD6, FAU, C19orf48P, TSSK3, SEC61A2, MIDEAS, SPACA6, EXOSC1, SACK1F, IFNLR1, SH2D2A, SLC4A1AP, SPOP,
ZNF770, C21orf58, TWNK, LARGE2, PKMYT1, HDLBP, PFKL, RALGPS1, RPAP1, SCO2, ARRB1, NUDCD3, AHSA2P, PSAP, MYB, ZDHHC3, MFSD2B, REEP5, GDF1, METTL6, ZNF578, DENND2B, GPS2, RP1, EBF3,
PTRHD1, HNRNPF, FLII, RBM12, XYLT1, IFNK, GDF11, ZNF511-PRAP1, RBM3, MOAP1, EEIG1, ZFPL1, RAP2A, KRABD3, CORO1A, EML4, JADE2, SLC5A5, SAMD11, KLF15, BICC1, KATNAL1, DTNB, AP5B1, HNRNPC,
TATDN2, HEXD, COMTD1, SORCS1, TAF10, GNAI2, WRN, FAM24B, GPR27, MYO9A, CEND1, SLC23A2, CALML4, KHK, TBC1D2, MIB1, MRPL44, SBF1, TSPAN9, CASP9, TEX10, RPH3A, ZBTB12, EVC, PCGF2,
PPP2R3B, ICE2, PPP1R12C, MUC3A, MKRN1, LARP4B, MRPL3, PRRC2B, SLC30A6, PDXK, SENP5, ACBD3, DNER, ETV3, SIRT4, ADGRE5, PRR33, RUFY1, PTMS, ERN1, LIPT2, DLGAP4, HNRNPA2B1, MRPL51, NDUFB3,
TACC3, RNF220, SLCO3A1, KCNK1, CDR2L, NOTCH3, RCAN1, SNAPC2, ENO1, C1orf56, ZNF76, AURKB, IRS2, OPRD1, ENPP3, REPIN1, NEK4, RAD9A, RBM8A, BEND6, BMPR1B, MBD3, EN2, JOSD1, DOHH,
SOX8, TANGO6, UBAC1, ADM, JRK, PRLH, TRIM62, LYN, UBE2C, SMS, ARMC5, HOOK1, ATG16L2, RNF10, WDR18, TSPAN17, MUC1, MYL10, RASA3, DEPDC5, CHTOP, PRMT6, SLC9A7, CRAT, P2RX4,
SDF2L1, GALNT11, MAP6D1, RHBDL1, RDH10, HEY2, TRA2A, SUMO3, GAB1, ACTL10, SYSRN, HACD3, INHBB, ZSCAN9, SCN3B, GOLIM4, MUSK, SRRM2, BCL7B, DENND10, P3R3URF, FAM43A, CORO1C, HSPA8, UVSSA,
NECAB3, MIF, BAMBI, PAIP1, CCDC60, ALKBH5, TBC1D24, MACROD1, BRD9, ACO1, BHLHA9, GFER, FAIM2, CHD9, FLT4, PITPNM3, SMAD7, UNC45A, PLXDC1, KIF21B, AKR1A1, PABPC4, SNRPE, PHACTR3, STRBP,
HIRIP3, SNRPF, ADCY3, REST, STK32C, JUP, ANKS6, SNX8, SH3PXD2A, LDLR, KHDC1, FCHSD2, H2BC4, DZIP3, SRD5A3, EXTL1, FOXF2, ZNF142, ATP5MF, SLC25A33, NR1D2, SETDB1, SMC3, A2ML1, ADAM15,
PRNT, POGLUT3, DCAF8, ITGB3, RASGRF1, PGRMC2, BRI3BP, IRF2BP2, LY6E, BCAR1, CLU, TMEM38A, DNAJB1, GATAD2B, AKR1D1, XTBD1, CEP250, VKORC1, HEXB, CFAP95, ACVR2A, ORC6, RGS12, LPCAT1, PAPOLA,
MRPL19, TMEM81, FBXL12, METTL15, C5, GPR146, CALY, CBLN1, FAM53A, HKDC1, RHBDF1, FAM234A, TRAPPC3, GMEB2, PLEK2, NCBP3, DCPS, SHISA6, JOSD2, TFAP4, TRMT61A, EXOC7, PKN3, SPESP1, E4F1,
METTL24, TMEM14EP, KRTCAP2, PRRX2, UNC5A, QSER1, RPL27A, MSRB3, JMJD4, ARHGAP42, CYRIA, SLC16A6, HAPSTR1, PCBP4, HPS5, STK16, TNFRSF11A, CDK10, ARAP2, NUP160, WHRN, ZNF239, ZFR, MINDY1, ACVR1C,
PCBP2, ZNF319, RAP1B, SLC22A3, PRRT2, JAKMIP1, ZNF581, TSGA10IP, FBXO46, TRNP1, NAV2, RBFA, GNA12, SCGB3A1, ZNF713, BLOC1S2, MTUS2, H3-3A, ANKRD46, ZNF362, NR1H2, TTC3, GNLY, MRPS21, SESTD1,
TMCC3, NAA25, TMSB10, ABHD3, SAP25, SEPTIN2, IL17RB, DOLPP1, ZNF669, ADAM11, FLAD1, NUDT1, FAM110D, AFG3L2, MEMO1, GINS4, POLR3G, SOCS6, ABHD12B, PHLDA3, ZNF92, ABCF2, FZD8, ACTR1B, SPRYD7,
GPC2, GLOD4, SGK1, EXO5, BEAN1, TMEM242, PON2, ERC2, SPATA24, CREG1, RRP1, TRIM7, METTL21A, RYBP, H2AC21, SACS, NAT9, ZBTB14, SCAF1, CTBP2, HRK, PLD5, CTNNBIP1, GORASP1, FBN3,
GAPVD1, RPRD1B, OASL, LOC112694756, MYO1E, CDV3, ACAP3, SMAD3, SPIRE1, ONECUT2, DVL1, DOCK2, SCNM1, TSR2, DPH2, BRD7, CENPBD1P, NT5DC2, ZDHHC7, MIS18A, HLTF, CARNS1, TENM4, DALRD3, STYK1,
SMIM10, OLA1, STK36, RNPEPL1, GRIN3B, PPP1R3F, ZNF487, MYO5A, CNOT6L, IRAK1, RHNO1, KRT7, RGMB, KCNJ5, CCDC107, VARS2, PPP2R2C, C2orf72, TSPAN16, WBP2, ATP2B4, PDF, EXTL3, PAFAH1B1, UBAP1L,
TRMT61B, NDUFS5, SMCO4, PHIP, GNE, ZNF331, ASB13, FAAP100, RAB3A, TPD52L2, FAM171A1, NME4, SIN3B, PIGH, HSPA1B, KCNT1, RNASE4, U2SURP, MAPK15, SP2, TMEM98, TOR1AIP1, H6PD, OSBPL2, ESR2,
TSC2, RABGAP1, PCNX2, TRMT1L, ZHX3, FGFR3, PHYH, PYM1, ZBTB3, MAP4K1, FURIN, AGAP1, MRPS6, MRPL54, TCF7L1, PIK3R3, LMTK1, EEF2, CCDC40, TMEM147, TCTA, PPP1R18, POMGNT1, RBM48, TTC9,
SIK3, LMTK3, TEDC1, PPOX, PPP1R3E, SRGAP1, PID1, CA6, BARX2, TTC13, PGLS, BTBD1, SPATS2, WDR53, TENT4A, COX18, RNF38, NOP58, R3HDM4, GTF2F2, MAP1A, MTCL1, RHOB, BSN, MS4A15,
AK6, SAMM50, DHRS12, TARDBP, LMF1, SCAMP2, RDX, XPOT, SHROOM3, MED24, GPCPD1, VAMP3, ZNF3, XYLT2, MLXIPL, TMBIM4, OXSR1, SECISBP2, TRIR, NUP42, SURF2, RNF152, DIO2, PPP1R14B, BAIAP2,
RNF151, GALNT12, UQCC3, RGS11, GNAO1, ARL15, FNDC1, CCDC142, TIPARP, HDAC10, PMF1, DDB2, PHETA1, GALNT10, ENTPD2, RPS11, SLC61A1, REEP3, RNASEH2A, USP39, POLG, PSMA1, PI3, PIP5KL1, TERF2,
FAM193B, MINDY2, MTHFD1, RAN, GSK3B, SH3RF2, EPB41L4B, NEK1, INSR, DHX35, FBXL18, ZFYVE9, CSF3R, PKD2, NOPCHAP1, ZFYVE28, CNIH2, SERPINE2, ABR, SDHAF4, VSTM4, MRPS34, PLEKHA5, COX4I1, TMSB4X,
KLF13, ABHD16B, CREBZF, CITED2, SLC10A4, ZNF503, CHMP2A, HMGB1, NPTX2, GMEB1, TPRA1, GID8, SPIN1, COX8A, COQ10B, TCF7, EIF4A2, EPO, ISY1, PAWR, TSLIG1, STAT1, ZNF343, NHERF1, ZNF250,
TMC7, NKD1, LMCD1, TOMM22, OLFM2, PDIK1L, SYT3, YJU2B, DNAJB4, LSM14B, PPFIA3, TSNARE1, ARPC3, RNF207, NIF3L1, DECR2, SS18, FAM32A, LOC440313, C1orf174, CACNA1A, GPT, CCN5, HILPDA, CLIC3,
KDM6A, TMEM248, SBNO1, EIF1, CRACR2A, DNAJC8, C6orf62, FOXS1, PLEC, SLC19A3, DENND6B, SLC33A1, MANSC1, MT1M, RBM14, VMA22, RFX5, NANOG, EID3, FOXM1, PEDS1, TRIB1, MAP4, ERLN, CHLSN,
SORBS1, TM7SF2, PISD, CELSR2, TPST1, VSIR, PDLIM1, HK2, CSNK1G1, CDC37, ATP23, RAD23B, ETV6, AIDA, KLRC4, ANKRD24, MED13, SIAH2, NDUFAF3, CNOT8, ARFGEF1, HSF5, DRG1, KLHL42, SLC35B2,
PHYHIP, FZD5, RNF208, SYDE1, CRYGN, PPP4R1, ZXDC, SLC7A6, ZGPAT, LZIC, BHMT2, ITPKB, ICE1, FGFR2, TJP3, ARL4D, PARP15, CBL, SRM, CPSF7, ELAVL1, PTCH2, SYAP1, KREMEN1, PLEKHG6,
SYNRG, TCF15, PTGFRN, VAC14, TRNAU1AP, MRPL4, TTLL12, POLI, TRIM8, EEF1AKMT4, PSMA7, PARP1, DNAJC5, HUNK, TMEM59L, APBA1, DCST1, TMEM187, BCAS4, CC2D2B, DUSP7, TXNDC15, SLC6A5, SLC35F3, TOX2,
LRRC40, AGFG1, SNIP1, SNAI1, GLOD5, H2AC11, PGAP2, PALLD, S100A1, QRSL1, ALAS1, RFX8, ZNRF1, SCYGR6, RRP9, MTG1, RANBP9, DAP, GJA8, PREX1, SDK1, PLPP1, OAZ1, CDK2AP2, FAM20B,
COMMD3-BMI1, NCKIPSD, PIK3C2A, PEDS1-UBE2V1, ELOVL2, TNK2, ELF3, TMCO4, USP28, OR51B4, CABP1, DHX15, SLAIN1, MAP2K1, RPL23A, METTL5, STK40, SLC49A3, MANF, NALCN, SRSF7, CHST8, TMEM50A, ADSS1, OXSM,
PURB, FOXC1, TAF13, RASGRF2, MOGAT3, CAT, MTCH1, SOX5, CDCA5, ADRA1D, CACNA1E, EFNA3, PTGR3, LDHA, MED26, SLC37A3, ZDHHC6, FBLN2, PSMB10, RMP64, PRSS50, BBS4, KCTD6, PEX16, WFDC5,
RNF115, TBC1D10B, RACGAP1, PRKCE, CCDC97, VPS4A, UNC93B1, UBE2G2, TTI1, FUT8, LDLRAD4, EDC4, MIER1, RRM2, SNAP23, CBX4, TMEM214, GSG1, PANK2, TMEM275, ZDHHC4, SURF1, KIF13A, NEK2, NCOA6,
TXNRD1, C11orf98, ALG2, SLC24A3, ATMIN, C1orf94, PCNX1, TC2N, TMEM54, THOC1, MC5R, ARL8B, CFAP298-TCP10L, TGFBRAP1, DKC1, NCOA7, MPPE1, TOMM5, CLCN3, SEMA3B, MGAT5B, HRH3, CALM2, PRXL2C, RFXAP,
CAMSAP1, SPAG9, GEMIN7, GPX4, PPID, BEGAIN, KCTD3, NKAIN1, HAUS4, AGRP, SPTSSA, KIF17, CRACDL, LTBP2, KLHL7, TNFAIP2, TRIM26, RPL22, LUZP4, QNG1, CALM1, KLHL24, TMEM132B, MCM7, NDUFA12,
HNRNPA3, SCARA3, SAXO2, ICMT, PTPRJ, ZMYND19, CDAN1, SUGP1, TK1, PALB2, CDC42EP2, BLVRB, DCLK3, EPHX4, ACTR2, SEL1L, HOMER3, TWIST2, SLC28A3, SOCS1, MAK16, CLDN1, RABGAP1L, ARIH2, FOXE3,
SMTN, SMIM8, ASIC1, MKNK2, CRK, INCENP, SAC3D1, TMEM179B, PKDREJ, CARD9, HSPB1, PLAG1, TEKTIP1, NPW, TMEM170B, C2orf69, ANKIB1, RAB22A, INPP5E, PHF19, KIAA1549L, GNB1, POLDIP2, QPRT, PAX5,
PRKAB2, RBM24, ABCD4, SEPHS1, NRAS, CHCHD1, POLH, SH2B1, LRSAM1, SRSF8, DNAJC19, ARHGAP23, UMAD1, PXN, ALG13, RCE1, ANKRD12, SF3B2, CCNE1, RIMS2, GPR157, ATRNL1, GSC2, HTR5A, ARHGAP30,
ATG101, ENDOD1, PAAF1, BAG3, TEX38, TRIM36, KIF14, UFSP2, MCF2L2, OSBPL1A, TRIM37, GLS, RPP40, ACP6, SELENOT, GPC1, CSTF2, RECQL4, ACSBG1, NCOA4, ISYNA1, PLOD3, MRPL21, C1orf216, DES,
ZDHHC18, BRD3, PRKAR2A, NUP88, BCAM, GUCA2A, CAMK1, GPRC5A, KLHL29, ASXL1, UGP2, IFRD2, ANO3, HIF1A, KRCC1, NDUFA11, JAK2, STAP2, CACNA1H, ADAMTS10, PGBD5, ABHD17A, WIPF1, UAP1L1, PALS1,
NACC1, RPL28, HYAL1, KIAA1958, FJX1, MYL6, SPRED1, USP3, SGSH, WDR47, MYO1D, CDC25B, ZNF517, ZBED6, NXPH2, ERP44, RAPGEF5, AMIGO2, ABTB1, SLC22A2, NGLY1, AHCTF1, ANAPC13, SPN, HDHD3,
ZNF335, ADAMTSL3, RAPH1, ZNF639, CCDC88B, MOV10L1, DIO3, KIF7, TMEM259, SLC25A25, LARGE1, SPSB1, STX16, RAD9B, SKIL, PEBP4, PARP16, CCNDBP1, DCTPP1, MIF4GD, RNF170, TCTN1, KLHDC2, TMEM64, PRRT3,
FAM81A, ZNF839, CSNK1E, OPN3, MCEE, UQCRC1, SDHAF1, RPL37, LMX1B, CCDC57, SPATA21, MROH7, ZNF146, SLC7A2, ARRDC2, DRC11, ZBTB24, GGNBP2, NSFL1C, INHA, PRKRA, GLT8D1, SLC30A4, OTUD1, PLGRKT,
MIER2, PJA1, DCP1A, ADAT2, UBE2Z, FGR, SUN1, S100PBP, PFAS, UBA1, KRT18, SREK1, NUP153, NETO2, BEND3, KLHL2, FCSK, DDHD2, H2BC12, RASA1, NKAIN2, CMIP, NAA20, HABP4, CYFIP2,
GAS2, SCAP, RPLP0, MAFA, KPNA6, MTFR1L, NPRL2, SRSF11, LIN28A, TASOR, THUMPD1, GPRC5D, CNIH3, NPTXR, SLC15A4, TIPE2, VSTM2L, MYLK, NSMF, CENPO, COL18A1, PIEZO1, LSM2, AGBL3, FHOD3,
STIP1, ACTR6, MSH4, MXD1, MAFK, FRMD8, LAMTOR4, PANK1, MLPH, TBC1D10C, ANKRD44, RASL12, DPY19L3, GNPTG, RRP8, RPL10, WTIP, MAFG, SLC25A4, OGFOD3, WDR45, FAM53C, ATF3, CHAF1B, JAG2,
MEX3A, HYAL3, DNAJC21, MAGOH, FASTK, ATP1A3, FTCDNL1, ABL1, DAGLA, KANK2, ZHX1, SMIM19, TRPC4AP, ZNF106, RIOK1, CGNL1, UBXN2B, TMEM229A, CYLD, HTR3A, KPNA1, BTBD8, S100A16, ARIH2OS, MARVELD2
